GO0008104 protein localization
Mus musculus, miEAA, miRWalk GO mature

microRNAs (28):
- mmu-miR-758-3p
- mmu-miR-425-5p
- mmu-miR-19b-3p
- mmu-miR-362-5p
- mmu-miR-223-3p
- mmu-mir-132
- mmu-miR-124-3p
- mmu-miR-297a-5p
- mmu-miR-17-5p
- mmu-miR-184-3p
- mmu-let-7b-5p
- mmu-miR-7b-5p
- mmu-miR-181a-5p
- mmu-miR-26a-5p
- mmu-miR-15a-5p
- mmu-miR-301b-3p
- mmu-miR-34b-5p
- mmu-miR-136-5p
- mmu-miR-541-5p
- mmu-miR-9-5p
- mmu-miR-324-3p
- mmu-miR-107-3p
- mmu-miR-340-5p
- mmu-miR-149-5p
- mmu-miR-103-3p
- mmu-miR-30e-5p
- mmu-miR-132-3p
- mmu-miR-24-3p
